# RIPPLY3

Organism: Homo sapiens
Source: miEAA, miRTarBase mature

microRNAs (10):
hsa-miR-3675-3p, hsa-miR-4684-5p, hsa-miR-548aa, hsa-miR-548ap-3p, hsa-miR-548as-3p, hsa-miR-548at-3p, hsa-miR-548ay-3p, hsa-miR-548c-3p, hsa-miR-548t-3p, hsa-miR-6771-3p
